# positive regulation of locomotion (GO:0040017)

Organism: Danio rerio
Source: FishEnrichr library GO Biological Process GeneRIF
Set type: genes linked to the term through PubMed papers that mention both

Genes (9):
crb1, crhb, epb41l5, gas6, pmch, prdm1a, sqstm1, wwtr1, yap1
